Organism: Homo sapiens
Source: Harmonizome dataset DISEASES Text-mining Gene-Disease Association Evidence Scores
Set type: disease
Association: gene-disease associations from automated text-mining of biomedical literature
Measurement: association by text-mining

Genes (25):
TRH, POMC, AVP, CRH, GNRH1, PRL, INS, HACL2, IGF1, TSHB, TRHR, LHX4, LHX3, POU1F1, SOX3, HESX1, GH1, PROP1, HSPA9, TCHH, GHRH, CFD, AVPR2, CSH1, CSH2

Set: sheehan syndrome
